Compound: SULFACETAMIDE
Species: Homo sapiens
Database: Probes & Drugs

Targets (7):
- DHFR (dihydrofolate reductase): biochemical pActivity 4.75
- FOL1: inhibitor
- FOLP: inhibitor; drug target
- PON1 (paraoxonase 1): biochemical pActivity 4.07
- PTPN11 (protein tyrosine phosphatase non-receptor type 11): biochemical pActivity 5.55
- SUL1: inhibitor
- TSHR (thyroid stimulating hormone receptor): biochemical pActivity 6.2
